Neurogenic cells, Retina
Mus musculus, singleCellBase

Papers: Single-Cell RNA-Seq Analysis of Retinal Development Identififies NFI Factors as Regulating Mitotic Exit and Late-Born Cell Specifification
Tissue: Retina

Markers, PMID 31128945 (2):
- Ascl1 (achaete-scute family bHLH transcription factor 1)
- Neurog3 (neurogenin 3)

Markers, PMID 31128945 (2):
Ascl1, Neurog3
